# hyper IgM syndrome

Organism: Rattus norvegicus
Source: Rat Genome Database disease ontology annotations
Evidence codes: ISO sequence orthology

A hyperimmunoglobin syndrome that is characterized by an immune system that fails to produce normal levels of the antibodies IgA, IgG and IgE but can produce normal or elevated levels of IgM.

Genes annotated directly (3):
- Aicda (activation-induced cytidine deaminase): ISO from CTD
- Cd40 (CD40 molecule): ISO from CTD
- Ung (uracil-DNA glycosylase): ISO from CTD

Further genes annotated to more specific terms (1):
Cd40lg

Identifier: DOID:0080544
Synonyms: HIGM; hyper-IgM immunodeficiency syndrome; hyper-IgM immunodeficiency syndromes; hyper-IgM syndromes; immunodeficiency with hyper-IgM; immunodeficiency with hyper-IgM syndrome
Parent terms: is a hyperimmunoglobulin syndrome
Child terms with annotated genes: immunodeficiency with hyper IgM type 3 (1); immunodeficiency with hyper-IgM type 2 (1); immunodeficiency with hyper IgM type 5 (1); X-linked hyper IgM syndrome (1)
